Organism: Homo sapiens
Source: Enrichr library Orphanet Augmented 2021
Set type: genes associated with a disease
Resource: http://www.orphadata.org/

Genes (103):
FSTL1, MRC2, PDLIM4, SPARC, NFATC4, THY1, DPYSL3, SVEP1, FGFR1, DZIP1, CACNA2D1, THBS2, COL4A2, GJA1, FLNC, COL16A1, FAT4, FN1, EDNRA, C1S, HEG1, GLI1, TRO, COL4A1, SFRP1,
PCDH18, COL1A2, FNDC1, MMP2, LAMB1, CCDC8, LRCH2, LOXL2, PDGFRA, FAP, ADAMTSL1, CLMP, FIBIN, MFGE8, LOX, C1R, PAMR1, PCDHGB7, GLI2, COL14A1, COL3A1, COL11A1, DKK3, FBXL7, LTBP2,
PKD2, TMEM47, HMCN1, FGF2, OLFML3, P3H3, SLIT3, EVC, ISLR, COL5A1, FBN1, POSTN, SSC5D, SMO, COL5A2, SGCE, CCDC80, EVC2, MMP14, PTPRM, MEDAG, COL6A1, C1QTNF5, LUM, BNC2,
UCHL1, MXRA5, COL1A1, PRRX1, DDR2, TNC, GLT8D2, EFEMP2, CALD1, PAPPA, ADAMTS7, LRRC17, NID2, ADAMTS12, MOXD1, CRMP1, DYNC2LI1, ARSI, LAMA2, ANGPTL2, CDH11, SNAI2, PDGFRB, SRPX, NID1,
ANTXR1, KIRREL1, SULF1

Gene list: Ellis Van Creveld syndrome ORPHA:289
